Organism: Mus musculus
Source: miEAA, GO Annotations indirect mature

microRNAs (86):
mmu-miR-101a-3p mmu-miR-101b-3p mmu-miR-106a-5p mmu-miR-106b-5p mmu-miR-107-3p mmu-miR-1187 mmu-miR-1198-5p mmu-miR-126a-3p mmu-miR-126a-5p mmu-miR-129-5p mmu-miR-144-3p mmu-miR-145b mmu-miR-146a-5p mmu-miR-150-5p mmu-miR-155-5p mmu-miR-15a-5p mmu-miR-16-5p mmu-miR-17-3p mmu-miR-17-5p mmu-miR-185-5p mmu-miR-188-3p mmu-miR-1912-3p mmu-miR-199a-5p mmu-miR-19b-3p mmu-miR-200a-3p
mmu-miR-200b-3p mmu-miR-203-5p mmu-miR-20a-5p mmu-miR-20b-5p mmu-miR-210-3p mmu-miR-26b-5p mmu-miR-297a-5p mmu-miR-297b-5p mmu-miR-297c-5p mmu-miR-29b-3p mmu-miR-301b-3p mmu-miR-3071-5p mmu-miR-31-5p mmu-miR-3101-5p mmu-miR-324-3p mmu-miR-329-3p mmu-miR-340-5p mmu-miR-344d-3p mmu-miR-344e-3p mmu-miR-362-3p mmu-miR-362-5p mmu-miR-369-3p mmu-miR-374b-5p mmu-miR-381-3p mmu-miR-410-3p
mmu-miR-425-5p mmu-miR-434-3p mmu-miR-449a-5p mmu-miR-466a-5p mmu-miR-466b-3p mmu-miR-466c-3p mmu-miR-466d-5p mmu-miR-466e-5p mmu-miR-466f-3p mmu-miR-466i-3p mmu-miR-466i-5p mmu-miR-466k mmu-miR-466l-5p mmu-miR-466n-3p mmu-miR-466p-3p mmu-miR-466p-5p mmu-miR-466q mmu-miR-467f mmu-miR-499-5p mmu-miR-5101 mmu-miR-511-3p mmu-miR-539-3p mmu-miR-669a-3-3p mmu-miR-669a-3p mmu-miR-669c-3p
mmu-miR-669d-5p mmu-miR-669e-3p mmu-miR-669f-3p mmu-miR-669m-3p mmu-miR-669o-3p mmu-miR-673-5p mmu-miR-680 mmu-miR-690 mmu-miR-7b-5p mmu-miR-9-5p mmu-miR-93-5p

microRNA set: vasculature development (GO:0001944)
